NAC076 (AT4G36160) (part 2 of 4)
Arabidopsis thaliana, AGRIS AtRegNet

DAP-seq targets, PMID 27203113, continued:
G3Pp4, HAC5, AT1G44130, AT2G22620, STO, AT4G27700, AT2G27980, AT2G15180, AT5G26250, AT1G27008, GDU4, AT2G24510, AT2G01920, AT1G20795, FAR5, AT1G34030, AT5G22810, AT1G73655, AT5G54375, ATI1, AT2G32490, RR24, ALE2, KCS5, AT1G11362,
AT4G27570, AT2G31370, AT4G04170, AT3G02670, BGAL17, CYP71B16, AT1G28190, CAF1, VPS9B, AT5G45990, AT3G51690, AT2G31520, AT3G60238, AT2G36860, IMPA-5, AT1G47900, AT1G01130, HAC4, AT1G03010, AT2G18480, AT2G07788, ILL5, SQP2, GORK, ECS1,
AT1G76965, AT1G21738, KCS9, AT5G22080, AT5G43920, GHR1, LHT7, AT5G35950, AT5G33420, AT3G42794, SDP1-LIKE, RAP2.1, AT1G12244, AT3G23190, AT1G11160, UBC29, AT5G15120, CCR2, AT3G45965, AT5G67540, AT5G66755, AT1G61660, AT3G02120, AT1G79915, AT3G51150,
AT3G16600, BRD4, AT2G28280, AT3G56930, AT4G31115, AT1G54280, AT3G45330, AT5G27950, AT1G01540, AT3G22968, AT1G26890, AT4G15270, AT1G75640, AT3G11280, AT1G23300, IAA30, AT1G33910, AT4G36430, AT4G21215, LFR, AT3G28580, RLP24, AT5G28935, AT1G62095, AT4G09940,
AT3G15330, PAP1, AT1G30250, MYR2, ASD2, AT5G43535, CBL, AST91, TBL38, AT3G42290, AT2G16420, AT5G15080, AT1G72590, AT3G59460, UMAMIT8, AT1G52430, AT2G11150, AT2G03410, POP2, ACS7, AT3G11320, AT5G52901, AT2G04520, AT3G23080, PUM7,
NAGS2, AT4G08750, AT1G70960, GA20OX1, AT3G46930, AUX1, AT2G24300, AT3G07120, AT5G12300, AT1G04500, iPGAM2, AT1G49730, AT1G64680, AT3G53840, AT3G01085, AGD1, AT5G56040, AT5G33360, AT1G79030, AT3G29792, AT5G14011, STE1, AT5G29090, AT5G57580, AT3G20898,
AT5G65250, AT4G29630, AT5G57960, AT2G39300, AT2G03970, WES1, AT5G26600, BZO1, AT3G19320, AT4G07820, AT1G33220, NIT3, hemb2, PCR11, NF-YA8, UGT71B8, AT4G10910, AT4G31010, AT5G58830, MDAR1, AT2G23830, RLP48, AT5G20181, AT2G35382, AT1G63170,
LBD27, AT4G03370, AT4G19720, AT5G32630, AT2G42480, AT1G43630, AT4G10540, FBH4, AT1G27850, AT4G35670, AT5G06180, AT3G10440, AT4G38020, AT5G35740, AT4G12180, KAT5, LIF2, AT1G70030, HSF3, AT5G50175, AT1G17910, ERF8, AT2G33370, AT3G27390, AT2G06810,
C/VIF1, ZAT11, OBP4, AT3G45580, CDS5, AT4G12450, AT1G56242, AT1G56675, AT1G33700, PDC3, AT3G49970, AT4G32780, AT2G23834, AT5G33270, AT5G63941, WAVH1, AT2G38970, AT4G05260, AT2G20362, AT4G11393, AT3G43930, MIR827, RIC10, IMS1, AT4G33550,
SCAMP4, ELF4-L1, AT2G36325, AT1G70550, AT4G03620, AT1G67856, AT1G65690, AT1G61575, AT5G05945, AT2G22520, AT4G26190, AT2G19300, RECA3, AT2G37670, AT4G12735, AT2G19200, AT1G29200, LTI78, ATG2, CYP711A1, DLAH, BBX21, AT4G09130, OPT3, AT3G55720,
AT5G60520, AT2G25330, AT1G28000, AT1G30790, SGB1, ENODL3, AT1G75070, AT2G33796, GDH1, AT1G75260, RFC3, AT5G55050, AT3G52350, GLP6, RPP13, CHX2, AT5G37732, BGLU7, AT5G60610, AT2G47360, SWI1, XIP1, AT3G03400, CNGC15, ZF14,
CLL2, emb1997, AT1G72340, AT5G58880, UBP25, KIS, AT4G18110, AT3G01870, AT5G45715, AT3G45930, DGS1, AT1G47885, AT1G53820, AT5G63630, AT5G03330, AT1G24580, AT5G45276, AT3G14172, AT2G05060, PUM11, AT1G53530, AT1G26610, RALF1, AT3G10880, AT5G43020,
AT5G67140, AT3G26540, AT5G16360, HSP1, AT5G24210, AT3G51390, AT1G48640, SSL1, AT4G25800, LUL2, RPP27, AT1G71300, AT1G44414, NAC076, AT3G18535, AT1G72960, AT1G50330, AT3G18450, AT3G48950, SUE4, HSD2, XBAT31, AO1, AGL52, EMS1,
AT5G11325, AT1G19320, AT3G44590, AT4G02310, XCP2, CYP81D2, AT1G43775, LAC16, XTH10, AT1G24320, AT1G44382, AT4G23340, AT3G56360, WRKY48, AT2G27410, AT1G77790, AAH, AT1G70420, AT5G53410, ATK3, AT1G25300, AT5G32925, AT3G44810, AT3G13690, AT2G42450,
AT4G31210, SBPASE, AT3G44960, AT4G23960, AT3G42800, VHA-E2, CPZ, AT5G03858, PUM20, AT2G20350, AT2G44020, AT5G29029, AT5G57770, AT5G47620, AT5G03090, SK5, UGE1, OTP85, AT1G28860, AT2G24140, AMSH3, CYP81D3, CDC20.5, AT4G21260, UGT74F1,
AT5G44690, AT1G19170, AT1G63980, BXL2, AT3G21100, AT1G10380, SQS2, AT3G61400, ABCB21, AT3G43835, RLP56, RHB1A, ABO6, ASML2, DIN10, AT1G44760, AT1G29740, AT1G40470, AT4G20860, AT1G62820, AT5G21900, AT3G28830, AT1G60520, EDL2, AT4G00870,
MYB25, AT3G48900, AT5G16740, AT4G31080, AT4G24910, AT5G10695, AT3G57950, NAC010, ABCD2, AT3G60075, BT4, EMB1467, AT5G57100, AT4G17150, ATPC1, AT5G12280, 5PTase14, AT3G05810, AT1G29840, AT5G18030, AT3G33058, BR6OX1, AT4G34480, AT3G17520, AT5G12260,
AT1G20940, NAC048, AT5G32600, AT5G57270, AT2G15300, AT3G25260, CYP704A1, AT1G53430, AT3G29635, AT4G06559, TPL, AT5G25360, AT1G68980, AT2G19060, AT5G24480, AT5G41130, MIR164a, AT3G01790, AT1G02540, MIR165b, AT5G58390, GlcNAc1pUT2, AT1G22290, AT2G24420, TIP1;3,
AT3G30520, AT1G61880, LAF1, AT3G48710, AT1G43997, PP2-B15, AT5G21280, AT3G21340, ARV1, arpc2b, SMAP2, AT2G05350, CEL5, AT4G11700, AT3G05350, AT2G03810, AT1G68568, AT1G15350, AT2G19460, DRP4A, AT5G25280, BBX31, NAC046, AT1G50040, AP4.3A,
AT3G11385, AT3G11415, AT5G34728, AMY3, KCS19, DAR2, RL2, AT2G27440, AT3G45310, AT2G43740, CKL2, AT5G04670, FKD1, AT1G21790, AT1G14200, AT2G43610, AT2G34655, SSL2, AT1G01080, AT1G27860, AT2G18721, WAG2, AGL83, AT1G18700, AT2G40360,
AMT1;4, AT5G48730, CYP71B34, TPR14, AT3G27090, AT1G73320, AT4G09987, TPPG, AT4G35360, AT3G13600, AT3G53400, ABCG31, AT5G10590, AT1G70390, RLP31, AT4G14368, FLS5, AT2G32760, AT5G42430, AT3G59510, AT3G02590, AAE15, UPL4, AT1G01305, AT1G67410,
MYB108, AT5G26220, AT3G46280, AT3G13965, AT3G48070, AT4G18425, LON3, AT2G27790, AT1G55550, CPK14, NRT1.6, AT5G37442, AT5G11410, AT5G59100, AT2G20970, AT3G11405, SHV2, AT5G48385, ATL43, AT2G46170, RBCS1A, AT3G58877, RABA1c, GRXC1, AT1G26270,
AT4G07720, AT1G23149, AT3G11510, AT2G17170, AT4G03580, AT1G15760, CPB, AT1G64065, AT4G36120, AT5G24580, AT4G14251, AT3G16210, UXS6, AT3G04470, AT4G29110, RTFL1, AT5G20600, AT3G51530, CAD9, RALFL5, ROPGEF8, AtPOT1a, YUC2, UBC17, AT1G52110,
GSTU23, AT2G19890, NAC024, NAKR3, SRS5, AT2G02880, TPS8, PANC, AGC1.5, AT4G39840, AT5G02210, ABCA4, AT3G56790, ASHR2, AT1G50680, BRXL4, CID3, AT4G13860, AT4G36420, AT1G70400, SPP1, AT5G25475, AT1G31093, WRKY31, TOP1BETA,
AT4G33800, PIR121, AT5G20170, ATUBC2-1, CYP709B1, AT2G31751, AT4G11400, AT4G31630, EMB2762, AT5G29210, APT4, PLDBETA2, PP2-A13, NAC093, AT2G22335, BRG1, AT1G61780, SCL33, GPK1, AGL50, AT3G09950, XRCC2, AT1G68410, AT5G56544, RLP11,
AFO, AT5G49130, AT5G18310, AT4G06557, PIRL1, RIP2, AT4G08098, HKL3, AT1G56145, AT3G20300, sks16, AT4G24025, CYP709B2, AT1G43810, AT3G24535, AT5G11000, PIP1B, AT5G11070, SOS2, AGL55, GATA4, AT5G27850, AT2G43230, AT4G20730, AT5G30060,
AT5G01250, AT4G31810, AT5G60350, DAR4, AT3G28510, AT4G30330, AT4G05430, AT3G62570, LTI65, AT3G28155, AT5G23100, AT3G15220, AT2G06060, AT4G18250, RHC1A, AT3G20460, AT4G00467, UPS1, BSK1, AT5G38386, HK5, AT3G08670, SPHK2, PSK1, SPS2F,
AT1G42980, AT1G70820, AT1G67000, AT5G53588, CYP81D6, RIP3, AT5G22100, TPR12, AT5G25530, AT5G61550, AT1G26410, AT2G37540, CYP89A9, AT1G80250, AT4G16870, HAI1, FEZ, ARI16, AT1G08910, AT5G48020, HB31, AT4G21420, AT4G06512, AT1G61260, AT2G26135,
AT3G55550, AT2G33420, GH9A1, AT5G60720, AT5G50890, CYP83B1, AT5G17580, MVD1, TRP1, AOX1C, AT4G25940, CYS1, AT4G29100, FKBP53, AT5G27220, NIT2, cICDH, AT1G54220, ESK1, CYP96A2, AT1G34530, NAC095, CHX15, AT2G39865, TMAC2,
DGK6, AE7, ARFB1A, AT1G78010, PAP15, AT4G13262, KLCR3, AT1G59660, AT5G51170, PTEN1, STH, ANAC087, AT3G05340, AT3G24200, emb2742, TOC75-I, CHLM, MIR164c, AT5G17380, AT3G49480, AT3G44262, NAC2, AT2G13590, AT1G77640, FLA7,
GAI, AT3G60647, AT1G75980, AT2G43340, LUP5, AT1G73602, AT1G33030, AT5G59190, AT1G24110, AT3G27210, AT1G68500, AT2G30960, AT3G04750, AT5G38705, SUC2, AT5G38130, HDG10, GSR2, CID12, AT4G22545, PP2-A8, EC1.2, ILR2, DCP1, AT2G03110,
AT5G40000, IAA29, AT1G78040, AT1G55430, AT5G44418, AT1G27695, AT1G30660, AT5G37320, AT2G33190, UNE12, AT4G20040, PP2-A12, AT2G18150, AT3G07830, AT1G66852, PLIM2c, AT5G32702, AT5G26730, PP2C5, AT2G05635, SIEL, AT1G33090, SR, AT5G65130, AT5G54400,
AT5G22791, AT4G06497, CLH2, SUS6, AT3G43123, MAP2B, AT4G05632, AT5G24100, AT1G60380, RHL41, SEC5B, AT1G66830, HRD, AT1G22430, PLDEPSILON, MIR2111b, HWI1, DOX1, AT1G49990, AT1G26916, AT4G11990, AT2G04760, AT2G27180, GLL22, AT1G56060,
AT2G26490, CYCH;1, AT3G13800, AT1G49280, AT4G30993, AT5G52270, AT3G10439, AT4G05220, PCNA2, AT3G27050, AT4G33830, BON2, ROP1, AT4G11810, ESL1, AT5G54210, OZS1, PEX5, UGT73D1, AT5G38810, AT5G09960, AT1G32700, AT5G05720, GLR2.4, AT2G20360,
AT2G36916, UMAMIT35, AT5G39450, LBD15, AT5G35603, GLX2-4, AT3G57420, AT1G63750, HVA22G, AT1G54010, AT1G21470, RUB3, AT3G10180, AT2G17000, AT5G42490, CYP71B37, AT2G37290, AT3G59455, AT4G10507, ASE2, AT1G80520, CRF10, AT2G44380, AT5G25850, HEN2,
AT2G23850, PTB2, AT3G56140, ZW2, AT3G30630, AT3G21080, AT5G42420, SIS3, IRX1, AT1G11810, AT3G28370, PSAE-1, AT1G56710, DRS1, AT1G28680, CRF11, AT5G50170, AT1G70782, RGP5, PSAH-1, AT3G50270, APG9, AT3G43950, AT1G64020, SHT,
AT1G67855, AT5G03435, LSH10, LEA, ABCA3, AT2G34930, AT2G30310, AME3, STP14, SD3, SKOR, PUM10, AT4G32340, AT3G30749, MSRB5, AT2G42460, NDP1, AT4G28811, AT3G27860, AT2G04675, AT5G39532, G3Pp1, LAS, AT5G52890, UGT76E1,
AT1G01870, AT1G23560, BCCP2, AT4G20095, AT4G15150, AT3G53330, NEK6, AT5G22760, AT1G34100, AT1G15670, AT1G64290, FAD3, AT3G50665, AT5G60650, AT2G05600, NQR, RTFL8, AT1G63520, AT4G09450, AT1G78500, AT3G49051, AT1G41755, CYP705A24, CALS5, STS,
AT5G43560, LCR60, PGSIP4, HHP1, SFH3, AT4G21240, GlcNAc1pUT1, AT5G62560, MTM1, AT5G13970, AT2G32750, AT5G60310, EMB2729, UGT76D1, J20, SAG21, AT3G32115, CalS7, AT1G10190, AT3G54390, PIP5K2, AT5G19060, AT4G39838, AT1G02760, AT3G60580,
TPR4, PUB17, AT1G73890, SPL15, AT1G36260, TOPP8, AT1G75460, IMS2, AT3G25577, AT3G55890, AT2G27900, AT4G28780, ABCG9, emb2734, AT2G43240, AT3G25640, CAT1, AT5G18390, CSLB03, AT5G27945, VIM1, AT2G29670, DPA4, MEE16, AT1G28090,
AT2G38900, AT5G66790, AT4G24140, AT3G45577, SERAT2;1, AT2G18196, BOA, CESA2, AT4G24160, HVA22A, AT2G34820, AT2G46910, FUM2, AT3G10820, SWEET11, AT4G04940, AT5G55056, AT5G67040, AT4G10925, AT1G02670, AT5G12880, UMAMIT36, TADA, MIR858a, AT1G52860,
AT3G29710, ABCG38, PHYLLO, AT2G14080, MT1C, LCR16, AT2G10340, AT4G29920, AT3G25590, AT4G04480, AT2G23400, AT1G10610, AT3G48208, AT5G60700, AT5G04000, AtIPCS1, YUC1, AT5G05020, AT3G42910, SBE2.2, AT3G52620, AT1G09410, AT2G03500, AT5G40690, LEJ2,
AT1G56270, CNGC19, AT1G63295, AT3G50290, GSTU5, AT5G36240, AT4G02870, PAB3, AT5G62970, AT2G06908, AT5G65320, YUC3, CHR34, AT5G61340, ACT4, AT3G22720, HMA3, AT1G60160, AT4G33890, AT4G31650, AT1G31250, AT1G28180, EXO70H1, AT2G33850, TUB8,
AT5G15750, AT4G33390, AT5G07980, AT4G32820, AT5G04500, YUC7, AT3G60270, BEH1, ATRER1C1, SKD1, AIRP2, NF-YA7, CNGC8, AT1G76940, AT2G20921, ARI13, AT5G35800, ORC5, RLP19, AT1G57690, SECE1, AT3G46186, AT1G63010, PARG2, LARP6a,
GAUT14, AT1G09300, NIA1, AT3G06035, CRK10, AT3G28770, AT2G29520, AT1G05510, AT5G46080, AT2G41190, PEX14, MYB33, UBQ12, AT1G72180, AT4G19360, AT5G44770, AT4G10530, SEC3A, AT2G37150, GSL09, BGAL5, PHOT1, RIC5, PHB, RTM2,
EMB2730, AT1G42300, AT1G16905, MES17, CPK29, AT1G29560, AT4G00975, AT2G12650, AT4G14530, UGT84A4, LBD37, AT4G17670, SQE2, LAZ1, AT3G06280, AT1G21528, AT3G48275, AT3G24450, ALDH2B4, MYB74, SHM2, UGP3, AT1G55035, ATOEP16-2, SK9,
AT1G62120, AT5G57480, MTK, EDA2, AT1G66940, AT1G31990, CA2, AT3G21320, AT4G24790, SRP2, RTNLB3, AT4G36460, AT1G43000, AT5G38700, TRM10, ABCA8, NEK3, XTH14, AT4G37820, ENODL9, UBP22, AT3G20700, AT1G71000, AT3G29075, UGT74F2,
AHL18, AT5G54206, AKR4C11, AT1G66710, CYP707A4, KLCR1, AT3G53630, iqd15, OTP81, AT4G31320, AT2G30560, AT3G27327, PAL1, AT2G43180, AT4G04693, AT4G14730, AT1G70780, PUB25, MC9, AT3G57157, AT5G59770, AT1G17345, AZG2, AT1G31870, AT5G17010,
RING, PLT1, AT2G01275, AT5G14610, AT2G39490, AT2G34530, AT1G57720, NRPD1A, AT5G62780, ABI2, OPT9, GAUT7, AT1G63055, AT3G60090, AT4G09300, AT1G12170, AT5G55830, AT5G26330, AT1G27385, AT1G15530, AT3G46800, AT1G11850, AT1G80580, MPK9, FMO GS-OX3,
AT1G60340, AT3G42178, ADS4, AT5G41500, AT1G74830, AT3G24460, KCR2, AT3G60565, NET1C, AT4G33060, ERF2, IAA19, WRKY71, UMAMIT13, AT5G25470, AT5G51130, AT2G05715, AT1G29500, AT2G21510, AT5G60090, HCC1, AT5G28776, AT3G06390, AT3G12420, AT5G35720,
AT2G10710, AT1G20520, TRXF2, PI4K GAMMA 1, AT4G35655, AT1G34545, AT2G12890, IRX9, AT5G11250, PHS1, AT5G55860, AT5G51920, AT4G08555, TGG3, AT2G15640, AT3G07820, AT2G03740, AT3G28190, AT1G63220, AT2G17190, AT4G17080, AT5G16350, AT1G61050, AT2G23060, GT13,
AT5G07090, AT4G11040, FUS3, AT4G04090, ENODL20, AT5G11290, CHX25, AT3G04050, ERD5, TAF14, AT5G56530, RTNLB13, AT2G48080, AT3G48120, AT4G09630, RPS5B, AT2G34580, CYP78A7, AT5G18407, WOX4, AT4G19410, AT5G27043, AT5G63087, AT1G64300, BGLU2,
AT4G14100, EDA6, AT1G61860, AT2G28870, GLU1, IDA, AT3G33130, AT4G17098, AT1G64107, AT2G40130, AT1G67020, UGT73B3, AT3G51560, AT5G05790, UGD2, AT5G01030, CYP76C2, AT4G28290, AT1G58120, CRK25, SSI2, AT5G63700, AT4G33920, CBSX3, AT5G45210,
UGT76E2, emb2170, AT3G05600, AT1G10980, CYP71B33, AT3G63003, UMAMIT41, APC11, SOB3, AT4G27720, AT5G38096, THFS, TLP3, AT3G51760, AT2G25565, AT2G39210, AT1G14930, MTM2, AT4G38650, AT3G56520, AT2G34000, AT3G11600, AT3G23360, ARI6, ST4C,
AT2G42170, XSP1, AT5G25500, NDC1, PHYE, FTSH6, AT3G14360, AT3G03626, BZIP49, AT1G05320, APC1, AT5G39230, AT4G19460, RIC2, UGT89B1, AT4G38552, SGR9, ZF1, AT4G18950, AT5G43590, WAG1, AT2G33180, AGF1, RRS1, CVP2,
AT4G22640, AT2G25052, MEI1, AT3G01830, AGL95, AT1G21695, AT4G15980, PTF1, TET13, AT3G30875, AT2G39360, AT4G37235, VSR6, BRIZ2, CRK38, CLE9, AT2G28460, AT4G10500, SK19, AT3G11960, SUC1, AT2G18780, MKK8, AT1G30845, AT5G13181,
TCP12, AT5G56570, AT3G50150, MYB64, FLA2, AT2G17060, ROPGEF13, AT1G72460, LCR2, AT2G16668, AT5G63440, AT5G59000, NTMC2T6.2, CAX6, AT2G19870, NAC005, AT2G46420, EXLA1, PHT2;1, AT3G13680, PERK14, BGAL4, MUB6, AT3G13930, AT2G17050,
AT1G03740, AT5G05025, AT1G58090, AT4G09530, AT3G54980, AT1G70120, LOG5, PUP6, AT4G01000, LBD38, AT5G19030, AT5G26717, AT1G30200, AT1G71370, AT4G37100, AT1G29010, AT3G58520, GXM3, AT3G13820, AT2G27750, AT5G15790, HIPP20, M17, AT5G25422, FY,
RHA1, AT4G07516, AT2G01560, SRG1, AT2G16760, AT5G26692, AT4G39140, MP, QWRF6, GLYI8, GATB, AT1G08040, BBX26, AT2G11010, UNE9, ATCHX5, PNG1, PTR4, JMT, AT2G02400, AT3G61947, AT2G03505, NLM1, AT1G14686, AT5G11820,
AT4G23720, AT3G55420, RRP4, AT4G39560, AT4G07425, AT3G21120, AT4G12432, AT4G21250, AT1G72620, SPI, AT1G22660, AT2G34170, AT1G18960, PAP6, AT3G49520, AT3G21670, ChlAKR, EDD1, AT5G38390, FLA21, pPLAIIIbeta, AT2G37440, AT5G39870, MES19, AT3G27540,
AT2G21188, LCR56, AT4G14240, AT5G03750, AT5G28295, AT3G17540, AT1G62766, EXL7, AT5G38396, AT5G22660, AT3G21210, LrgB, AT4G13965, AT3G44780, SRF5, AT1G47680, AT5G32112, AT2G32500, AT4G01703, ATRPAC42, AT1G62520, OVA6, APG8A, RABE1c, AT5G19390,
MEE66, AT4G34730, AT2G13500, CPSF100, AT2G01667, PUB9, SPK1, AT5G12940, AT3G52320, AGY1, AT4G11670, MOS4, RLP14, AT1G80940, AT2G30090, AT4G03290, AT4G40070, AMY2, AT3G19530, ATATH8, AT4G08351, AT1G21220, AT5G55520, AT1G27930, RRF,
GH9B16, AT3G32050, MRN1, SBP3, AT3G25630, NHO1, UXS3, AT1G32920, CYP76C1, NEF1, AT3G61300, WAKL3, AT1G12180, AT4G06548, AT1G13380, AT3G07025, AT4G14370, AGP27, AT5G07340, AT4G13600, AT2G06560, AT5G43065, AT4G05073, AT5G35073, NHX6,
AT5G63690, AT3G58020, CIPK21, MYB86, AT3G45480, AT5G51310, RHD4, AT1G61200, AT3G17110, RAB7A, AT2G39690, AT2G29030, PPC4, AT1G73750, AT5G21110, AT4G29050, AT2G15760, AT1G30282, AT5G60710, NAC016, AT1G63210, CHAT, AT3G04830, AT5G40382, BIO1,
TPS4, scpl25, AT2G41410, AT5G42010, AT5G48710, AT3G19310, ROPGAP3, AT2G43745, AT4G36500, PGP10, ACL5, CDC25, AT3G59200, AT5G12100, AT4G28330, AT5G13440, AT5G44950, AT2G01175, AT5G35140, GolS4, AT2G45910, FBA8, CAT2, AT1G63960, AT5G49350,
AT5G18220, MYB26, AIRP1, AT2G16310, AT1G63530, AT5G27930, LPAT4, GH9B11, AT2G39110, AT5G59130, AT5G23400, SQD2, AT1G61350, BGAL9, AT5G13350, RGL2, AT4G18650, cwINV6, AT3G49744, SWEET7, CYP78A9, GH9C3, CAM3, AT5G41800, NPY3,
HVA22J, LUP1, AT3G58920, AT1G66540, AT4G16050, NRPB3, AT4G28160, AT4G10490, GER3, AT3G42920, AT1G69420, AT5G35732, AT1G50100, HEMA1, NLA, MCCA, AT1G53030, AT5G17600, AT5G45650, AT2G48090, AT3G06470, AT2G34340, AT1G65140, LECRKA4.1, AT1G35830,
AT3G48450, AT1G75860, MSRB7, AT5G20810, PnsB5, AT1G27710, AT4G05265, AT5G02460, AT2G26680, AT1G52910, MAKR4, AT2G02170, AT1G04360, AT3G21791, AT1G55930, AT1G11915, AT2G05960, AT2G38790, AT2G03750, AT3G61790, AT1G27070, AT2G02030, MOS14, PAL4, AT3G11490,
AT2G24791, AT3G19508, AT5G36230, NAC069, PERK7, ICK5, AT3G55470, UDG4, AT2G30060, AT3G49055, FTIP1, AT1G17400, HB30, AT4G21705, SEU, TBL12, AT5G48130, AT2G04170, PP2-B1, AT1G08400, AT3G60420, AT1G14070, MLO13, ZFP4, AT1G58040,
AT1G03230, AT5G62240, AT3G18282, AT5G46600, DOF6, bZIP43, AT2G30600, AT3G43251, EXT13, AT5G65305, AT5G04310, AT3G54200, AT1G53635, MOB1-like, RALF23, ARD4, AT5G53635, AT2G17723, LCR50, AT1G49220, AT4G05060, UF3GT, AT5G49334, UMAMIT25, AT3G11760,
AT3G44700, ATPUP20, AT2G12325, AT1G79190, PYE, BPS3, EXO70E1, AT2G44130, AT5G25430, CYP82C3, U49.1, AT5G41840, AT1G35050, RCI2A, AT3G30841, AT4G31960, AT5G10310, EMB3123, AT5G58412, AT1G50575, AT3G60710, AT1G24148, ABCF2, LHCB3, AGP18,
IBR5, AT2G05030, AT5G15110, hemf2, CNGC16, AT2G15045, CPK19, KEG, AT1G05700, AT5G50100, AT2G17556, UBP6, ST2A, AT5G43400, MAPKKK5, ROPGEF5, AT1G76780, LCR6, AT3G42430, AT4G33780, AT5G48470, AT3G63360, LRE, GSTU18, BAM1,
MBD7, AT5G23970, AT2G14190, AT1G70880, REV1, AT5G25050, PSKR2, MIR397a, QWRF2, EXPA4, POK2, CRK31, AT1G77095, AT1G60700, AT3G57680, AT4G34330, ADC2, AT3G43180, FAS1, G18E, ARO1, AT4G14149, KAC1, AT4G09860, AT4G15820,
AT5G27510, AT1G17620, AT5G44894, AGP12, AT4G29710, AT1G34470, CYP71B13, AT5G11600, WAKL6, NTF2A, RPL23AA, AT3G46650, PGM3, AT5G18450, RPL16B, CYP702A4P, AT5G17350, AT4G06680, HMT3, AT5G24040, ERF15, ACC1, AT3G02750, NATA1, AT2G37950,
UBQ9, AT3G54040, AT2G43960, AOS, AT5G46440, AT1G76240, SRC2, REV3, AT5G13940, AT2G20410, AT4G00920, AT4G31620, AT5G66816, AT3G60328, AT3G14170, LQY1, AT1G29490, AT1G32030, AT5G28524, CHX3, AT3G63480, AT3G48510, AT2G19796, AT2G30505, CDKC;1,
AT2G37370, AT4G31510, AT1G67460, AT2G25360, AT1G62690, AT1G20120, PHO1, SUVH7, AT3G19055, HOS3-1, AT5G18190, AT2G31725, AT5G37930, AT3G46260, AT1G21510, AT2G11660, SYCO ARATH, AT3G30300, AT1G78940, AT3G20655, AT2G37800, DGL, AT4G12065, CRK11, AT4G08450,
PRORP1, AT3G14380, AT5G53260, AT5G44375, AT1G33930, RLP22, AT1G30680, AT5G15022, AT5G46710, AT1G66430, CYP71A25, SHA1, MFDX1, RAB28, UGT73B4, AT4G22370, AT2G33710, AT1G52857, AT5G52450, KINESIN-13A, AT4G08360, AT3G60060, AT1G11070, AT2G22080, CRK23,
AT3G01950, AT3G05950, AT5G17720, AT3G01490, AT5G38270, AT1G16960, AT5G02000, CYP708A1, AT3G10240, RBL, AT1G25260, AT5G53570, AT1G50730, AT4G17260, AUR3, ARV2, AT5G05820, AT2G35470, RHS16, ARI14, AT5G60010, AT2G42835, AT4G31020, VLN3, AT2G35615,
scpl20, AT3G57850, AT1G49975, THAS1, AT3G55650, AT2G06260, MYB15, AT3G26050, AT5G44040, AT1G10750, AT4G04260, AT5G24870, AT5G57625, AT1G24420, AT5G03130, AT2G40820, AT1G05615, SUVH1, AT4G31150, AT3G58050, HCF244, AT1G19968, AT2G29860, AT5G37175, AT2G41360,
NF-YB8, AT1G09794, Tic20-IV, CRK5, TLP-3, WRKY25, AT3G23255, AT1G48980, PLC4, NAC006, MYB31, AT1G80540, EXPA12, RR19, AT1G66930, AT5G41765, PMI2, AT3G57958, AT4G32785, AT3G17365, AT3G25545, LUL1, AT2G25220, AT4G01895, AT3G23770,
AT3G06780, AT3G48400, IGMT2, AT2G36540, AT4G03827, CYP735A2, AT2G29250, PEX11C, LON1, AT1G67035, AT3G42220, ENODL14, AT3G59840, AT4G02090, AT5G18610, AT3G19620, AT5G26731, AT4G30790, AT5G08695, XIG, LBA1, AT1G01670, LCR11, HAOX1, AT5G02540,
LACS2, XW6, HON4, HTA7, AT5G61120, AT1G66130, AT3G47010, SEC10, AT2G20030, GRL, AT1G57550, SS3, ENODL16, ABCC1, JAZ7, LBD16, AT5G38440, AT2G31040, VSR1, AT1G12845, AT2G15120, DMR6, AT1G31720, SCO1, TRM22,
EXPA17, MEB1, AT2G42550, AT2G46850, AT2G28605, AT5G39460, AT3G05460, AT1G53930, CLL1, AT4G12640, bZIP52, BGLU3, AT2G05750, AT5G53380, AT4G14226, AT5G40750, AT2G24040, AT2G46493, AT3G20975, AT5G59662, AT1G66990, PDAT, AT3G32383, CYCD1;1, AT5G56050,
AT1G49390, OFP4, ERO2, AT2G25430, AT4G25770, XLG1, AT2G46787, PLDALPHA3, AT2G29300, NAC073, AT3G51580, SPL7, ARL2, AT2G04039, AT1G76980, AT5G04386, AT3G54000, MIPS1, AT1G32970, AT4G39955, AT3G45850, MEE27, AT4G26310, AT4G13730, AT1G19390,
SPS1F, AT3G25480, AT1G76870, AT3G49310, AT4G16640, AT4G18580, AT1G74800, AT3G56350, CYP77A5P, DGK4, CCP2, AT4G21640, AT5G47920, ATDUF1, SYP112, AT5G18130, WRKY2, AT3G10990, UBC5, AT3G01240, GEX2, AT1G49260, ELP6, AT1G60590, SAMBA,
AT3G57460, AT2G35390, RTFL3, AT4G33970, ZFN1, HIS4, AT1G65570, AT3G45935, PRK5, GSO2, AT2G03972, AT3G54802, AT5G44360, AT3G22421, LPA2, AT3G42711, CYP76G1, GATL7, CSLA07, AT2G03250, AT1G13605, MIR866, FBA2, GT2, MBF1C,
MCM9, AT2G02830, AT1G73480, AT1G29475, AT4G06546, HAC1, AT1G04990, YSL1, SPPL2, GulLO7, AT3G28140, PnsB1, AT2G06920, AT1G33970, AT2G24165, WRKY9, AT1G65780, AT4G26770, AT3G61330, AGP14, AtATG18a, DI21, SYP23, AT3G58820, VAB2,
AT1G15385, OBP3, MAPKKK15, AT1G68490, AT2G37320, AT1G34110, AT1G22460, MYB52, GSTF7, AT4G11655, CYP83A1, AT1G78280, AT1G19400, AT1G22550, AT2G37750, AT3G18950, AT4G24130, AT2G45530, AT2G29780, AT3G28980, AT2G26450, PMSR4, AT1G16940, AT5G06790, PTL
